Organism: Homo sapiens
Source: DGIdb

Targets (4):
- GRIA2 (glutamate ionotropic receptor AMPA type subunit 2): positive modulator; ChEMBL
- GRIA3 (glutamate ionotropic receptor AMPA type subunit 3): positive modulator; ChEMBL
- GRIA1 (glutamate ionotropic receptor AMPA type subunit 1): positive modulator; ChEMBL
- GRIA4 (glutamate ionotropic receptor AMPA type subunit 4): positive modulator; ChEMBL

Compound: MK-8777
